Organism: Mus musculus
Source: Gene Ontology annotations
Aspect: biological process
Evidence codes: IBA biological aspect of ancestor; IDA direct assay; IMP mutant phenotype

Genes annotated directly (6):
- Gda (guanine deaminase): involved in, IDA PMID:8064675
- Pnp (purine-nucleoside phosphorylase): acts upstream of or within, IMP (occurs in urine) PMID:10859343 | involved in, IMP PMID:11783524; IBA
- Uox (urate oxidase): involved in, IDA PMID:16462750
- Urad (ureidoimidazoline (2-oxo-4-hydroxy-4-carboxy-5) decarboxylase): involved in, IDA PMID:16462750
- Urah (urate (5-hydroxyiso-) hydrolase): involved in, IDA PMID:16462750
- Xdh (xanthine dehydrogenase): involved in, IDA PMID:29895374; IDA PMID:30936145; IDA PMID:8226898

GO term: deoxyguanosine catabolic process
The chemical reactions and pathways resulting in the breakdown of deoxyguanosine, a nucleoside consisting of the base guanine and the sugar deoxyribose.
Identifier: GO:0006161
Synonyms: deoxyguanosine breakdown; deoxyguanosine catabolism; deoxyguanosine degradation
Parent terms: is a 2'-deoxyribonucleoside catabolic process; is a purine deoxyribonucleoside catabolic process
